# Cholestasis progressive familial intrahepatic 2

Organism: Homo sapiens
Source: Enrichr library Rare Diseases AutoRIF Gene Lists
Set type: genes associated with a disease
Resource: https://amp.pharm.mssm.edu/geneshot/

Genes (68):
- ERCC4 (ERCC excision repair 4, endonuclease catalytic subunit)
- RAB11A (RAB11A, member RAS oncogene family)
- ATP7B (ATPase copper transporting beta)
- NFE2L2 (NFE2 like bZIP transcription factor 2)
- BAX (BCL2 associated X, apoptosis regulator)
- ATP7A (ATPase copper transporting alpha)
- CDC50A (cell division cycle 50 P4-ATPase accessory subunit A)
- POLE (DNA polymerase epsilon, catalytic subunit)
- REN (renin)
- HSD3B7 (hydroxy-delta-5-steroid dehydrogenase, 3 beta- and steroid delta-isomerase 7)
- DMD (dystrophin)
- ABCB11 (ATP binding cassette subfamily B member 11)
- MOK (MOK protein kinase)
- HCCS (holocytochrome c synthase)
- SLCO1B3 (solute carrier organic anion transporter family member 1B3)
- RHO (rhodopsin)
- APOE (apolipoprotein E)
- RELA (RELA proto-oncogene, NF-kB subunit)
- ITCH (itchy E3 ubiquitin protein ligase)
- JAG1 (jagged canonical Notch ligand 1)
- ABCC4 (ATP binding cassette subfamily C member 4 (PEL blood group))
- CTNNB1 (catenin beta 1)
- HLCS (holocarboxylase synthetase)
- MYO5B (myosin VB)
- HEBP1 (heme binding protein 1)
- BCL2L1 (BCL2 like 1)
- APOB (apolipoprotein B)
- CYP3A5 (cytochrome P450 family 3 subfamily A member 5)
- CYP3A4 (cytochrome P450 family 3 subfamily A member 4)
- ARC (activity regulated cytoskeleton associated protein)
- TJP2 (tight junction protein 2)
- IL17C (interleukin 17C)
- ALB (albumin)
- ATP8B1 (ATPase phospholipid transporting 8B1)
- ABCG5 (ATP binding cassette subfamily G member 5)
- CFTR (CF transmembrane conductance regulator)
- CLDN1 (claudin 1)
- APOA1 (apolipoprotein A1)
- AFP (alpha fetoprotein)
- ABCG8 (ATP binding cassette subfamily G member 8)
- OTC (ornithine transcarbamylase)
- ABO (ABO, alpha 1-3-N-acetylgalactosaminyltransferase and alpha 1-3-galactosyltransferase)
- ABCB4 (ATP binding cassette subfamily B member 4)
- CD4 (CD4 molecule)
- SLC25A13 (solute carrier family 25 member 13)
- ABCC2 (ATP binding cassette subfamily C member 2)
- EPCAM (epithelial cell adhesion molecule)
- VPS33B (VPS33B late endosome and lysosome associated)
- LGR5 (leucine rich repeat containing G protein-coupled receptor 5)
- CIC (capicua transcriptional repressor)
- VIP (vasoactive intestinal peptide)
- SLC10A2 (solute carrier family 10 member 2)
- EBI3 (Epstein-Barr virus induced 3)
- LAMP2 (lysosome associated membrane protein 2)
- NPC1 (NPC intracellular cholesterol transporter 1)
- HSPA8 (heat shock protein family A (Hsp70) member 8)
- CDC50B (cell division cycle 50 P4-ATPase accessory subunit B)
- PDC (phosducin)
- EPHX1 (epoxide hydrolase 1)
- BAAT (bile acid-CoA:amino acid N-acyltransferase)
- DCD (dermcidin)
- PGP (phosphoglycolate phosphatase)
- ABCB1 (ATP binding cassette subfamily B member 1)
- SLC1A2 (solute carrier family 1 member 2)
- PIP (prolactin induced protein)
- PKHD1 (PKHD1 ciliary IPT domain containing fibrocystin/polyductin)
- GAN (gigaxonin)
- MARS1 (methionyl-tRNA synthetase 1)
